Organism: Homo sapiens
Source: Enrichr library Virus-Host PPI P-HIPSTer 2020
Set type: human proteins that interact, or are predicted to interact, with a virus or viral protein
Resource: http://phipster.org/

Genes (44):
GRB2, APP, F13B, YWHAG, CD55, YWHAQ, CFH, SUSD4, ELAVL1, CSMD1, YWHAE, TARS1, VARS1, C4BPB, SRC, DIAPH1, CFHR5, SFN, YWHAH, C4A, EGFR, CD8A, SRPK2, FN1, CFHR2,
ITGA4, SRPX, SELP, VCAM1, FBLN7, CTNNB1, BRCA1, YWHAZ, SEZ6L, SUSD6, CFHR4, CSMD3, YWHAB, SVEP1, SEZ6L2, EZR, BAG3, LILRB1, STAT3

Gene set: Cowpox virus CPXV034 (gene: CPXV034 CDS)
